Organism: Homo sapiens
Source: MSigDB 2026.2.Hs, GO biological process

Members (19):
- HIPK1 (homeodomain interacting protein kinase 1)
- KDM2B (lysine demethylase 2B)
- TBX2 (T-box transcription factor 2)
- FZD5 (frizzled class receptor 5)
- WNT16 (Wnt family member 16)
- FOXF2 (forkhead box F2)
- PROX1 (prospero homeobox 1)
- TH (tyrosine hydroxylase)
- HIPK2 (homeodomain interacting protein kinase 2)
- TWIST1 (twist family bHLH transcription factor 1)
- PHACTR4 (phosphatase and actin regulator 4)
- ALDH1A3 (aldehyde dehydrogenase 1 family member A3)
- WNT5A (Wnt family member 5A)
- TFAP2A (transcription factor AP-2 alpha)
- PAX2 (paired box 2)
- SIX3 (SIX homeobox 3)
- SOX11 (SRY-box transcription factor 11)
- STRA6 (signaling receptor and transporter of retinol STRA6)
- NES (nestin)

Gene set: GOBP_EMBRYONIC_CAMERA_TYPE_EYE_DEVELOPMENT
embryonic camera-type eye development
Exact source: GO:0031076
